Gene list: HP_GENITAL_HERNIA
Species: Homo sapiens
Database: MSigDB 2026.2.Hs, Human Phenotype Ontology
Description: Genital hernia
Exact source: HP:0100823

Members (8):
TNXB, COL1A1, COL3A1, ELN, RPS6KA3, COL5A1, COL5A2, SMAD3
